Ketorolac tromethamine
Homo sapiens, DSigDB

Evidence: ChEMBL activity

Targets (1):
- HTT (huntingtin): Potency 3981.1 nM
